# ZNF696 (zinc finger protein 696)

Organism: Homo sapiens
Source: ChEA3 tissue library, brain
Content: genes co-expressed with the factor in samples of this tissue

Co-expressed genes (300):
CDH12P1, CDH12P3, RP11-974F13, CDH12P4, CTD-2128F4.1, SAPCD2P4, RP11-302F12.2, RBM48P1, ZNF622, MPC1L, MEIG1, AC006014.7, RPL27A, CTD-2647E9.1, TSGA10IP, RPL23AP73, ZNF680P1, SERPINA11, NRBF2P1, MYO1G, CFAP90, MARCKSL1, POLR2E, RP11-573G6.2, EEF1GP2,
RPS4XP17, WNT9A, HNRNPM, CORO1B, LL0XNC01-73E8.1, SLC39A3, RP1-144F13.4, HK2P1, SCLY, DUOXA2, GLRX5, POLG, IRX1, SMARCA4, KLF2P2, LRFN4, PTBP1, RPS7, GFRA4, CATSPERQ, RUVBL2, B3GALT6, FOXE1, SYNGR2, BOD1L2,
ILF3, MED16, ETF1P3, AC093716.1, ETV3L, RP5-837I24.5, MSI1, TMEM160, CD226, MTRF1LP2, TRAV16, YBX1, MTAPP1, RP11-974F13.1, AC004987.10, FAU, GNB2, AK3P2, DDX11L10, HMGB1P46, RPL12P15, RPS8, RP5-1099D15.1, EBPL, HMGB1P48,
RPL36, REEP6, RPS24P17, RP11-475I24.9, DECR2, CYBC1, ZNF219, RPS17, DPM3, RP11-691N7.6, RPS3, TUFMP1, PET100, RPL28, METRN, CDT1, NKD2, STAB1, RP11-234N17.1, RPH3AL, ZNF821, APEX1, SNRPA, VPS37C, FLAD1,
ACYP1, LTB4R, CTB-63M22.1, FUS, CTD-3116E22.6, NRBF2P4, RPS16, WNT5B, RPS23, YIPF2, RPLP0, PHF7, COX5A, RPL10A, LHX5, EIF3F, PRKX, HNRNPAB, PIGL, UQCC3, UBE2I, RPS24P6, ELAVL1, PABPC1, RPL13,
RP11-175E9.2, HMG20B, HNRNPD, GREB1, IRX3, RPS29, CDC25A, PTMS, IGDCC3, SLC25A6, IDH2, NR2F6, CELA2B, HMGN1, EIF3J, AC010970.2, ATP5PDP1, RP11-364P2.2, RPL23, SRF, RP11-471G13.2, CTC-454I21.3, LRRC41, UPK3A, RPS28,
NAPRT, ZNF777, ATP5F1E, DAP, RPSA, PIERCE1, SRM, FAAP20, RPL30, RPS12, ERCC1, PGBDF, AC000089.3, TSTD3P, VPS37B, FBXO46, P2RY11, RPS10P2, SCRIB, TIMM9P3, UBQLNL, LSM3P4, FAM110A, C11orf91, AK7,
HCFC1, AC007064.22, GLMP, URM1, RPS26, RPL12P13, H3P36, TOP3BP1, IRF1, ATXN7L2, NACA4P, UBE2J2, RPL24, ITPA, RPS10, EDA, RCC2, SPATA2L, CHAF1A, MZT2B, RPS13, ZNF276, DDX28, IGF2BP1, NPC2,
SETP6, THOP1, RPL35A, RPL7A, ANO8, RPL12P19, RPL36A, TLNRD1, LBX1, PABPN1, MTX2, SNX18P25, KLHL23, IGF2BP2, MANSC1, PXMP2, RP11-316E14.2, COX7C, RP11-393K19.1, RPS21, RP11-436J20.1, PPP2R3B, RPL19, ACOT13, CRABP2,
RPS2, SRRT, HSPA8P19, RPL37A, RPL15P18, RP11-820K3.2, AC003682.17, PCBP1, RP11-490K7.1, CCDC27, TTYH1, BRD4, GET4, UBA52, RPS2P7, RAB11FIP1, SCNM1, RP11-570P14.1, PGP, RPLP2, PTPN1, DCD, RP11-452G18.2, HNRNPA1, RPL18,
NOP53, JMJD4, PCYOX1L, AC004129.9, AC004057.1, EIF3K, RP3-428A13.1, FBL, RP11-36C20.1, RPL29P33, RPS5, POLM, BPHL, AC107983.4, RP5-1106E3.1, MTFMT, CECR2, DOHH, TCF3, NRARP, RP11-503N18.5, GLUD1P3, RPLP0P2, RPL12, QTRT1,
HOXD4, AC017081.1, AC017081.3, RPL5, TMEM164, EEF1DP6, RPL37, ODC1, APRT, RP11-766H1.1, LRRFIP1P1, SRY, POLR2L, RP11-290O12.1, SLC15A3, SERBP1, NRTN, MAP1LC3B2, RPS27, GOLGA2P6, THTPA, RP11-169K16.8, EIF5AL1, THAP5P1, TP53AIP1
